microRNA set: negative regulation of mRNA catabolic process
Species: Homo sapiens
Database: miEAA, miRPathDB GO Biological process mature

microRNAs (10):
- hsa-miR-125a-5p
- hsa-miR-133a-5p
- hsa-miR-149-5p
- hsa-miR-25-3p
- hsa-miR-410-3p
- hsa-miR-4278
- hsa-miR-615-3p
- hsa-miR-625-3p
- hsa-miR-744-5p
- hsa-miR-877-3p
